Organism: Homo sapiens
Source: miEAA, miRBase Seed family mature

microRNAs (1):
- hsa-miR-421

microRNA set: UCAACAG
